Set: SW626
Species: Homo sapiens
Database: Harmonizome dataset GDSC Cell Line Gene Expression Profiles
Description: Human, ovary, adenocarcinoma cell line. (BRENDA Tissue and Enzyme Source Ontology, BTO_0001881)
Set type: cell line
Association: gene-cell line associations by differential expression of gene across cell lines
Measurement: gene expression by microarray

High expression (123):
FASLG SCN5A RTEL1 BTG4 WNT6 MALT1 PTGER2 KRT20 NRG1 LHX6 CST5 NPC2 GZMB INSIG2 MMP19 PRCP IL23A CTNNAL1 DKK4 POLR2F MRPS22 EXPH5 TPX2 SIK2 BCL2L1
ZBED2 RHEB DEFA5 ANKS1B CTDSPL CSE1L PCBD1 KRT83 UBE2C CST1 CKS2 PDGFB BMP4 PPP2R1B ANXA2P3 VSNL1 RAB3B CTSV PAM SLCO1B3 GBX2 MSX1 CDCA3 LRRC42 LILRB5
LY6G6C ARHGAP12 ST6GALNAC5 RAB30 AGTPBP1 KLK10 CST7 TUBB4B PAH HYAL2 SORBS1 RAD23B DEFB126 DYNLRB1 SLC1A5 SFRP5 KLHL3 PCSK5 RBP1 NGFR KISS1 INHBB CST3 ACTR3B SLC2A3
CHRNB1 DRAP1 GRM8 TRERF1 NEBL CST2 GPSM2 APEX2 DNAJB6 APOBEC3B TH ANXA1 HSPB3 STK39 MAPKAPK3 PPP1R14D PSMD6 RLBP1 TUB POLR2J RGS9 ZNF510 AVP NELL2 MOSPD1
ZIC4 CCNB1 CST4 BAMBI TSC22D1 CD9 LY6G6D LSM3 DCLK1 ACTR5 AHCY CDKN3 PRAMEF5 BIK TREML2 JPH2 UGP2 EMC6 CALB1 PKP2 NCAPG2 OXSM NDP

Low expression (112):
PKD1, MARF1, OPA3, BMP15, DDIT4, MFNG, SYNGR1, MORF4L1, GUCY1B2, MUTYH, ATF6B, CHD9, EPN2, ID3, NSD3, ZNF304, SGSH, GOSR1, MON2, ELF2, PCDHGB5, RIT1, VPS13B, TRIB2, B3GALNT1,
RLF, CEP350, PIGG, EVL, TMEM94, FLCN, NFE2L1, PLA2G15, ETFDH, CHD3, POLR3D, MAPK3, UBR5, ZNF276, FBN1, FAM3A, APPBP2, AVPR1A, PTX3, WSB1, TPK1, CPEB3, TAF1, NOTCH4, SCUBE2,
TP53I11, RNF5, ADAR, PHF21A, AAK1, MDFIC, GYG2, ZFHX4, RCOR3, RFPL3S, BTN3A1, MTX1, COL5A2, USP27X, USP32, FAM135A, FHOD1, TFAP2B, DEDD, SEC24D, ZBTB48, RALGAPA1, SEC31A, CRY2, APOA1,
COL9A2, GRIP2, IL1RAPL2, RAD51B, FOXP1, KLF7, ARNT, MTMR3, GTF2A1, SULF1, FUZ, TFEB, SCPEP1, TNXB, FRMD4B, HDLBP, EXOC7, SLC7A9, JAM2, ANKRD46, CDK10, STK16, CYP2B7P, SPATA6, TRAFD1,
DYNC2H1, ADAM17, ASIC3, CTBS, CLK2, NOL3, N4BP1, WDR7, TTC31, CHIC2, CD226, ABCC2
